Transcription factor: GATA3 (GATA binding protein 3)
Species: Homo sapiens
Database: ChEA3 tissue library, heart
Content: genes co-expressed with the factor in samples of this tissue

Co-expressed genes (300):
EME1, RIMS2, CPN1, CMTM7, FOXQ1, GATC, S100A14, CENATAC, RSPH9, TMEM92, CTC-359D24.3, B3GNT4, ERN2, GPR83, CLDN10, ATP12A, MARVELD2, SLC19A1, AGBL5, S100Z, RSPO2, CNTD1, RAD9A, ATP6V1C2, RPS14,
POU5F1B, FOXP3, CCDC152, RPS27A, HOXA13, NACA4P, EPSTI1, MTATP8P1, PRSS16, RP11-290O12.1, TFAP2A, APOC1P1, RPL23AP57, PCDHA5, AC009245.3, MMACHC, CENPW, DEGS2, CAPN12, SH2D7, SNRPB2, RP11-758I14.3, MED15P9, SLC30A8, CCDC74BP1,
DOC2A, CELF4, SNRPF, TTC22, PITX1, RPL31, RNASEK-C17orf49, FSCN3, BRF2, RP11-312J18.5, RP11-468E2.2, CIMIP2A, DDTL, RPS19, RPS23, EGFL8, RP11-603J24.9, GPR37L1, PABPC3, P2RX5-TAX1BP3, AP000568.2, DLX5, RP11-341N2.5, RPS28, GTF2IRD1P1,
RP11-356M20.2, SYCE1L, GLCCI1, P2RY11, GCC1, PSMC1P10, RPL37A, HPCA, C1orf56, PROSER2, TAC3, HPGD, CATSPERH, CTD-2192J16.22, RPL31P11, ARG2, CXCL14, RPL38, EIF5AL1, CTB-96E2.2, KCNH5, OTX2, IL18BP, RPL10AP6, KMO,
RPLP1, CLEC1B, GPR87, PDZD7, RPA3, RPL23AP61, GS1-309P15.4, TBCA, KCNK12, CCDC59, TVP23A, RPL17-C18orf32, SRSF12, B3GAT2, GS1-393G12.13, NKAIN4, RAD51, CST4, ZBED2, RP11-350G24.2, RPS2P7, DPP10, RPL23AP38, RPL23AP31, TXNDC17,
BEX5, PTRHD1, DMRTA2, NSUN5P2, SMAGP, CLDN22, NEUROD1, CLUL1, KLLN, RPL36A, SNX22, SNRPD1, HMGN1P38, CRH, RPL37, LDLRAD2, SHTN1, GRIN3B, DMRT1, MOB3B, RPL21P134, PFDN4, EGFL6, RUMY4, NUDT17,
RP11-561B11.2, RPL34, TMA16, SNX6P1, NAP1L1P3, PRICKLE4, RIPPLY3, RPL12P13, FIMP1, DAQB-143M3.10, CNNM2, RP11-179A10.2, RASSF6, TRIM59, PRAC1, DEFA6, XXBAC-BCX105D18.9, METAP2, SOX21, XAGE2, RPL41, UNC93A, RP1-292B18.1, PDGFA, SST,
RPL35A, RP11-529J17.3, TRMT112, RPS2P55, AMZ2P1, MIS18A, CABP7, NSA2, RP5-928E24.4, RP1-296G17.3, DRC12, BMP4, LSM8, RPS3, PLD4, SRP72, AARD, FAM133DP, LRRC75A, ANP32B, RNF39, RUBCNL, RPS26, EIF2S2, PTCD1,
DLX3, SETD6, NUFIP1, SUPT3H, UBE2R2, RP11-325P15.2, GSTA3, RP11-112J1.1, NPB, CALML4, SNRPG, VCF2, SUMO2, C5orf63, ARID3A, RP11-804M7.1, HMGB1P5, CASKIN1, NECTIN4, SEM1, KCTD19, XKR6, ISL1, SYCP3, RP11-315D16.2,
GGACT, SMNDC1, RP11-367E12.4, RP11-38O23.4, GID8, OXGR1, SKP2, CNIH4, CENPS-CORT, ANO7, STK24, GSTA2, UQCC6, HS3ST3A1, NEUROD2, CWC27, FAM181B, TSPAN6, CETN3, SLC39A2, SLC4A5, XCL1, AL928654.7, EIF2S2P3, SLC25A17,
IGDCC3, CTH, ZCCHC9, KAAG1, PCDHA12, NOL7, HSH2D, S1PR5, TMEM200B, MYCBP, ARSG, PCDH11Y, CTBP2, HOXD11, NR1I3, CCN6, TOMM22, PHYKPL, ARL4D, RP11-435I10.4, NUCKS1P1, RP1-190J20.2, RBIS, TOMM20L, LSM6,
CYRIB, CTSE, SLC6A15, BASP1, NPC2, KCNH8, ZWILCH, RUMY1, PPT2-EGFL8, RNF214, RPS6KA6, TMEM229A, OCLN, TNFSF15, NOG, EPCAM, DMRTA1, ENY2, AICDA, AHCYL1, ZNF736P9Y, DLX6, AJAP1, CCDC34, FOXF1
